Organism: Mus musculus
Source: Gene Ontology annotations
Aspect: molecular function
Evidence codes: EXP inferred from experiment; IDA direct assay; IEA electronic annotation

Genes annotated directly (2):
- Alox12b (arachidonate 12-lipoxygenase, 12R type): enables, IDA PMID:16129665
- Alox8 (arachidonate 8-lipoxygenase): enables, EXP PMID:15558016; IDA PMID:9305900; IEA

GO term: linoleate 9S-lipoxygenase activity
Catalysis of the reaction: linoleate + O2 = (9S,10E,12Z)-9-hydroperoxy-10,12-octadecadienoate.
Identifier: GO:1990136
Synonyms: linoleate:oxygen 9S-oxidoreductase activity
Parent terms: is a oxidoreductase activity, acting on single donors with incorporation of molecular oxygen, incorporation of two atoms of oxygen
